SP7 (Sp7 transcription factor)
Homo sapiens, TFLink, small-scale evidence

Targets (1):
- COL11A2 (collagen type XI alpha 2 chain): inferred by curator [TRRUST]; PMID 16734381, 29087512
